# myristoyl-CoA ligase activity

Organism: Schizosaccharomyces pombe
Source: Gene Ontology annotations
Aspect: molecular function
Evidence codes: IMP mutant phenotype

Catalysis of the reaction: ATP + myristic acid + CoA = AMP + diphosphate + myristoyl-CoA.

Genes annotated directly (2):
- lcf1 (long-chain-fatty-acid-CoA ligase Lcf1): enables, IMP PMID:12684881; IMP PMID:18071249
- lcf2 (long-chain-fatty-acid-CoA ligase): enables, IMP PMID:18071249

Identifier: GO:0090432
Synonyms: myristoyl-CoA synthetase activity
Parent terms: is a long-chain fatty acid-CoA ligase activity
